Organism: Homo sapiens
Source: Enrichr library PFOCR Pathways 2023
Set type: genes read from a pathway figure of a published paper
Resource: https://pfocr.wikipathways.org/

Genes (19):
MLST8 MTOR PTEN RPS6 RICTOR PDK1 EEF2K GRB2 MAF1 DEPTOR RHEB SGK1 TSC1 PDCD4 NF1 SLC38A9 EEF2 TSC2 TBC1D7

Set: PMC5974435 F1
Study: PMC5974435
